Organism: Homo sapiens
Source: DSigDB
Evidence: text mining of abstracts

Genes named with it (9):
- BBS9 (Bardet-Biedl syndrome 9): PMID 21069958, 22797656, 22718742, 24741159, 19819093, 23140749
- CASP3 (caspase 3): PMID 22964500, 24497207, 24804028, 24827745, 23441618
- GPX1 (glutathione peroxidase 1): PMID 23194016, 22992185, 21108581, 21141964, 21186817
- GYPE (glycophorin E (MNS blood group)): PMID 22712387, 24844450, 19954949, 22958586, 21422672, 21422672
- MPO (myeloperoxidase): PMID 20691497, 21535585, 22480991, 19592480, 20977727, 22866179
- MTOR (mechanistic target of rapamycin kinase): PMID 21800901, 22408451, 20953157, 25004074, 21886093, 24064734
- SLC7A1 (solute carrier family 7 member 1): PMID 22022172, 23194016, 22992185, 21108581, 21548362
- TNF (tumor necrosis factor): PMID 22923003, 24497207, 20102206, 20119859, 20682984
- TYR (tyrosinase): PMID 22152495, 22220689, 21530181, 20077437, 23107731, 23476698

Compound: p-coumaric acid
